# adenylylsulfatase activity

Organism: Arabidopsis thaliana
Source: Gene Ontology annotations
Aspect: molecular function
Evidence codes: IBA biological aspect of ancestor; IDA direct assay; IEA electronic annotation

Catalysis of the reaction: 5'-adenylyl sulfate + H2O = AMP + 2 H+ + sulfate.

Genes annotated directly (6):
- APTX (APRATAXIN-like protein): enables, IDA PMID:19896942; IEA
- FHIT (FRAGILE HISTIDINE TRIAD): enables, IDA PMID:18694747; IEA
- HINT 2 (HISTIDINE TRIAD NUCLEOTIDE-BINDING 2): enables, IEA
- HINT3 (histidine triad nucleotide-binding 3): enables, IDA PMID:19896942; IEA; IBA
- HINT4 (histidine triad nucleotide-binding 4): enables, IDA PMID:19896942; IEA
- HIT3 (HIS triad family protein 3): enables, IDA PMID:19896942; IEA; IBA

Identifier: GO:0047627
Synonyms: adenylylsulphatase activity
Parent terms: is a hydrolase activity, acting on acid anhydrides, in sulfonyl-containing anhydrides
